Organism: Caenorhabditis elegans
Source: Gene Ontology annotations
Aspect: cellular component
Evidence codes: IBA biological aspect of ancestor; IEA electronic annotation

Genes annotated directly (2):
- dis-3 (putative exosome complex exonuclease RRP44): part of, IBA; IEA
- crn-3 (Exosome complex component 10 homolog): part of, IEA; IBA

Genes annotated directly: part of, IBA (9):
crn-5, exos-1, exos-2, exos-3, exos-4.1, exos-4.2, exos-7, exos-8, exos-9

GO term: nuclear exosome (RNase complex)
A ribonuclease complex that has 3-prime to 5-prime processive and distributive hydrolytic exoribonuclease activity and endoribonuclease activity, producing 5-prime-phosphomonoesters. Participates in a multitude of cellular RNA processing and degradation events preventing nuclear export and/or translation of aberrant RNAs. Restricted to processing linear and circular single-stranded RNAs (ssRNA) only. RNAs with complex secondary structures may have to be unwound or pre-processed by co-factors prior to entering the complex, esp if the 3-prime end is structured.
Identifier: GO:0000176
Synonyms: eukaryotic exosome multienzyme ribonuclease complex; nuclear exosome (ribonuclease complex); nuclear exosome multienzyme ribonuclease complex
Parent terms: is a exosome (RNase complex); is a nuclear protein-containing complex; part of nuclear lumen
